Charcot-Marie-Tooth disease type 2DD
Homo sapiens, Rat Genome Database disease ontology annotations

A Charcot-Marie-Tooth disease type 2 characterized by neuropathy mainly affecting the lower limbs that has material basis in heterozygous mutation in the ATP1A1 gene on chromosome 1p13.1.

Identifier: DOID:0111558
Synonyms: ATP1A1-related autosomal dominant Charcot-Marie-Tooth disease type 2; ATP1A1-related CMT2; Charcot-Marie-Tooth disease, axonal, type 2DD; Charcot-Marie-Tooth neuropathy, type 2DD; CMT2DD
Parent terms: is a Charcot-Marie-Tooth disease type 2; is a autosomal dominant disease
Evidence codes: IAGP association of genotype and phenotype

Genes annotated directly (1):
- ATP1A1 (ATPase Na+/K+ transporting subunit alpha 1): IAGP from ClinVar; IAGP from OMIM; IAGP from ClinVar PMID:17576681; 3 more
